Organism: Xenopus tropicalis
Source: Gene Ontology annotations
Aspect: molecular function
Evidence codes: IEA electronic annotation

Genes annotated directly (1):
- enpep: enables, IEA

GO term: glutamyl aminopeptidase activity
Catalysis of the release of a N-terminal glutamate (and to a lesser extent aspartate) from a peptide.
Identifier: GO:0004230
Parent terms: is a aminopeptidase activity
